Organism: Bos taurus
Source: Gene Ontology annotations
Aspect: biological process
Evidence codes: IEA electronic annotation

Genes annotated directly (1):
- WDR1 (WD repeat domain 1): involved in, IEA

GO term: establishment of planar polarity of follicular epithelium
Coordinated organization of groups of cells in the plane of a follicular epithelium, such that they all orient to similar coordinates.
Identifier: GO:0042247
Parent terms: is a establishment of planar polarity; is a establishment or maintenance of polarity of follicular epithelium
